Organism: Drosophila melanogaster
Source: FlyEnrichr library GO Biological Process GeneRIF
Set type: genes linked to the term through PubMed papers that mention both

Genes (14):
bcd, bru1, e(y)2, Iswi, Loxl1, Loxl2, nonA, Nup98-96, Nxt1, osk, pasha, Pp2A-29B, sbr, ZC3H3

Gene list: regulation of mRNA export from nucleus (GO:0010793)
